Transcription factor: ZNF524 (zinc finger protein 524)
Species: Homo sapiens
Database: TransmiR v3, ChIP-seq

Level 1: binding at a predicted promoter (5):
hsa-mir-1302-10, hsa-mir-1302-3, hsa-mir-12136, hsa-mir-8089, hsa-mir-6859-2

Level 2: binding at a promoter supported by high-throughput data (1):
hsa-mir-6859-3
